Set: Pheochromocytoma
Species: Homo sapiens
Database: Harmonizome dataset DisGeNET Gene-Disease Associations
Description: Pheochromocytomas (also known as chromaffin tumors) produce, store, and secrete catecholamines. Pheochromocytomas usually originate from the adrenal medulla but may also develop from chromaffin cells in or about sympathetic ganglia. A common symptom of pheochromocytoma is hypertension owing to release of catecholamines. (Human Phenotype Ontology, HP_0002666)
Link: https://www.disgenet.org/browser/0/1/0/C1257877
Set type: disease
Association: gene-disease associations curated from genetic association studies
Measurement: genetic association by data aggregation from genome-wide association and other genetic association studies

Genes (327):
ABCB1, ABCB6, ACACA, ACE, ACKR3, ACO1, ACTB, ACVR1, ACVR1B, ADCYAP1, ADCYAP1R1, ADIPOQ, ADIPOR1, ADIPOR2, ADM, AGRP, AGT, AGTR1, AGTR2, AIP, AKT1, ANGPTL4, APC, APP, APRT,
ARHGEF1, ARTN, ASCL1, ATRX, BAP1, BCL2, BDNF, BIRC5, BMP7, BMS1, BRAF, CA9, CALCA, CALCRL, CASP3, CASP8, CAT, CBS, CBX4, CCL7, CCND1, CD274, CDC42, CDH1, CDKN1B,
CDKN2A, CDKN2C, CGA, CGB3, CGB5, CGB8, CHGA, CHGB, CIB1, CLDN10, CNTN4, COL11A2, COMT, CPE, CRH, CRP, CRYGD, CS, CTNNBL1, CUL2, CUL4A, CX3CL1, CXCL12, DBH, DCTN6,
DDC, DGCR2, DHRS11, DIRAS3, DLST, DMBT1, DNM1L, DRD2, EDN1, EDNRA, EDNRB, EGF, EGFR, EGLN1, EGLN2, EGLN3, ELOA, ELOB, EMP3, ENPEP, EPAS1, EPHA3, EPO, EPOR, ERBB2,
ERV3-1, ESRRA, ETS1, FARP1, FGF21, FGFR1, FGFR3, FH, FLT1, FN1, FNDC3A, FOXM1, FSIP1, G6PD, GAL, GALR2, GAP43, GATA3, GATA4, GCG, GCGR, GDE1, GDNF, GHRHR, GHRL,
GIPC1, GLP1R, GNAS, GNRH1, GPR143, GPR68, GSK3B, GUSB, HCRTR1, HDAC6, HIC1, HIF1A, HNF1B, HPR, HPSE, HRAS, HSD17B13, HSD17B7, HSP90AA1, HSPA4, HTR4, HYLS1, IDH1, IDH2, IFI27,
IFNG, IGF1, IGF1R, IGF2, IGFBP1, IGFBP2, IL1A, IL4R, IL5, IL6, INSR, IRF3, ISL1, KCNJ5, KDR, KIF1B, KIT, KMT2D, KRT17, KRT20, KRT6B, L1CAM, LEP, LEPR, LGALS3,
MAML3, MAOA, MAOB, MAPK14, MAPK3, MAPK8, MAX, MDH2, MEN1, MFAP1, MGMT, MIB1, MITF, MKI67, MLH1, MMP9, MOS, MPZL2, MS4A1, MSH2, MT1A, MTOR, MYC, MYCL, MZB1,
NCOA1, NF1, NFE2L2, NGF, NOTCH1, NPY, NR3C1, NRTN, NTRK1, NTS, PARP1, PCDHGC3, PCSK2, PDC, PDE11A, PDE5A, PDE8B, PDGFRB, PDK1, PDYN, PENK, PHOX2B, PIK3CA, PIK3CB, PIK3CD,
PIK3CG, PKD2, PLAGL1, PMCH, PMPCA, PNMT, POMC, POTEF, POU4F1, PPARG, PRDM2, PRKAR1A, PSMD9, PTEN, PTGS2, PTH, PTPRF, PTPRU, QPCT, RAB6A, RAC1, RAMP2, RASA1, RASSF1, RASSF5,
RBP3, REG1A, REN, RET, RETN, RGS6, RNF41, RPS6KB1, RPS6KB2, RWDD3, S100A12, SARDH, SCARB1, SCG2, SCTR, SDHA, SDHAF2, SDHAF3, SDHB, SDHC, SDHD, SDS, SERPINH1, SETD2, SIM2,
SLC17A6, SLC18A2, SLC25A11, SLC25A3, SLC26A4, SLC6A2, SLC6A3, SMPD1, SMUG1, SNAI1, SNAP25, SNCA, SORD, SRC, SST, SSTR1, SSTR2, SSTR5, STAR, STMN1, SYP, SYT1, TDRD9, TERT, TET1,
TGFA, TGM2, TH, TICAM2, TIMP2, TIMP3, TMED7, TMED7-TICAM2, TMEM127, TNF, TP53, TRPC6, TTR, TWIST1, TXN, UCN3, UCP1, UTS2, UTS2R, VBP1, VEGFA, VHL, VIP, VIPR1, VIPR2,
ZACN, ZNRD2
